Therapeutic Target Database, discontinued target

Drugs by highest clinical status
Discontinued in Phase 2: T611 (inhibitor)


Target: Cytomegalovirus Replication (CMV replication)
